PMC6330361-mmc3.xlsx-Th17 Vs Thp Common Up-Proteins Detected As Differentially Expressed Between Th17 And Thp And Up-Regulated In Th17 When Compared To Thp At Both 24H And 72H
Homo sapiens, Enrichr library Rummagene signatures

Study: PMC6330361
Set type: gene sets mined from supplementary tables of open-access papers
Resource: https://rummagene.com/

Labelled up (940):
AAMP, AAR2, AARS1, AARSD1, AATF, ABCB10, ABCD3, ABCF2, ABCF2-H2BK1, ACACA, ACAT2, ACBD5, ACLY, ACOT7, ACOX1, ACSL1, ACSL3, ACSL4, AGFG1, AGGF1, AGPS, AHR, AHSA1, AK6, ALDH18A1,
ALKBH6, ANAPC1, ANAPC5, ANAPC7, ANKHD1, ANKHD1-EIF4EBP3, ANKLE2, ANKRD17, AP1M2, APOD, APOL1, APOL2, ARFIP2, ARL1, ARL6IP1, ARL8B, ARMC6, ARMCX3, ASF1B, ASNS, ATAD2, ATAD3A, ATAD3B, ATAD3C, ATL2,
ATP13A1, ATP1A1, ATP1B1, ATP1B3, ATP2A2, ATP6AP1, ATP6AP2, ATP6V0A2, ATP6V0D1, ATXN2, ATXN2L, B2M, BAG6, BASP1, BAZ1A, BAZ1B, BCAT1, BCCIP, BCL2L1, BMS1, BOP1, BPNT2, BRIX1, BSG, BTAF1,
BTF3, BUD23, BYSL, BZW1, BZW2, CAD, CAMSAP2, CANX, CAPRIN1, CCDC137, CCDC47, CCDC59, CCDC86, CCL20, CCNT1, CD109, CD2, CD200, CD226, CD40LG, CD63, CD82, CDC123, CDC27, CDC34,
CDC73, CDCA7L, CDK2, CDK4, CDK6, CDK7, CDKAL1, CEBPZ, CELF1, CENPF, CEP170, CERS2, CERT1, CGAS, CHAC2, CHAF1B, CHCHD1, CHD1, CHD8, CHEK1, CHORDC1, CLASP1, CLIC4, CLK3, CLNS1A,
CLPB, CLPTM1, CLPX, CLUH, CMSS1, CNOT12, COA7, COIL, COLGALT1, COX17, CSDE1, CSNK1D, CSNK1E, CTPS1, CTTN, CTU1, CUL1, CWC22, CYB5A, CYP51A1, DAP3, DCAF1, DCAF13, DCP1A, DCTPP1,
DCUN1D5, DDX10, DDX18, DDX20, DDX21, DDX24, DDX27, DDX31, DDX3X, DDX47, DDX49, DDX5, DDX50, DDX51, DDX52, DDX54, DDX55, DDX56, DERL1, DESI1, DHCR24, DHCR7, DHFR, DHFR2, DHODH,
DHPS, DHX30, DHX33, DHX36, DHX37, DIMT1, DIP2B, DIS3, DNAAF5, DNAJA1, DNAJA3, DNAJA4, DNAJB11, DNAJB12, DNAJB6, DNAJC1, DNAJC2, DNAJC21, DNAJC3, DNAJC7, DNMT1, DNTTIP2, DOHH, DTD1, DUT,
EAPP, EBNA1BP2, EBP, ECD, ECE1, ECPAS, ECSIT, EDC3, EED, EEF1B2, EEF1G, EEF2, EHD4, EIF2A, EIF4A1, EIF4B, EIF4EBP1, EIF4G2, EIF4G3, EIF5B, ELAC2, ELL, ELOA, ELOVL1, ELOVL5,
EMC1, EMC10, EMC2, EMC3, EMC7, EMG1, EPRS1, ERAL1, ERG28, ESF1, ETF1, ETNK1, EXD2, EXOSC9, EYA3, EZH2, FABP5, FABP5P3, FAM241A, FAM241B, FANCI, FAR1, FASN, FASTKD2, FASTKD4,
FASTKD5, FBXL6, FDFT1, FDPS, FDX1, FHL3, FHOD1, FKBP4, FNDC3A, FOSL2, FOXK2, FSCN1, FTSJ3, FXR2, G3BP1, G3BP2, GABARAPL2, GADD45GIP1, GALNT2, GART, GCLM, GEMIN4, GEMIN5, GFM1, GFPT1,
GID8, GIGYF2, GLS, GNA11, GNL2, GNL3, GNL3L, GOLGA2, GOLM2, GOLT1B, GPAT4, GPATCH4, GPHN, GRAMD1A, GRPEL1, GRSF1, GRWD1, GSPT1, GTF3C1, GTF3C2, GTF3C3, GTF3C5, GTPBP10, GTPBP4, HACL2,
HAT1, HAX1, HCCS, HDLBP, HEATR1, HELLS, HEXIM1, HIGD1A, HK2, HM13, HMGCS1, HNRNPAB, HPDL, HSBP1, HSD17B12, HSD17B7, HSP90AA1, HSP90AA4P, HSP90AB1, HSP90AB3P, HSP90B1, HSP90B2P, HSPA13, HSPA5, HSPA8,
HSPA9, HSPBP1, HSPD1, HSPH1, HUWE1, HYOU1, IARS1, ICAM2, ICOS, IDE, IER3IP1, IFI44, IFIT2, IFRD2, IMP3, IMP4, IMPDH2, IPO11, IPO4, IPO5, IPO7, IREB2, IRF4, IRGQ, IVNS1ABP,
JAK3, JAML, JMJD6, JUNB, JUND, KCTD10, KCTD5, KDELR1, KDSR, KIF15, KIF21A, KLC2, KLF16, KNOP1, KPNA2, KPNA3, KPNA4, KPNA6, KRR1, LARP1, LARP4, LARP4B, LEMD3, LEO1, LETM1,
LIG1, LLGL1, LMAN1, LMNA, LONP1, LPCAT1, LRPAP1, LRPPRC, LRRC59, LRRC8C, LSG1, LSM14B, LTV1, LUC7L, LYAR, MACROD1, MAD2L1, MAK16, MALSU1, MANF, MAP4K5, MARCHF5, MAT2A, MCAT, MCL1,
MCM2, MCM3, MCM4, MCM5, MCM6, MCM7, MCMBP, MED19, METAP2, METTL1, METTL15, METTL15P1, MGAT2, MIB1, MINPP1, MKI67, MLF2, MLH1, MMGT1, MORF4L1, MORF4L2, MPHOSPH10, MRFAP1, MRFAP1L1, MRM1,
MRPL1, MRPL10, MRPL12, MRPL14, MRPL15, MRPL17, MRPL19, MRPL22, MRPL27, MRPL3, MRPL32, MRPL37, MRPL39, MRPL4, MRPL43, MRPL44, MRPL45, MRPL48, MRPL49, MRPL50, MRPL55, MRPL9, MRPS14, MRPS16, MRPS17,
MRPS18A, MRPS18B, MRPS2, MRPS22, MRPS23, MRPS24, MRPS25, MRPS26, MRPS27, MRPS28, MRPS31, MRPS34, MRPS35, MRPS5, MRPS6, MRPS7, MRPS9, MRRF, MRTO4, MSH6, MSMO1, MTFP1, MTHFD1L, MTHFD2, MTPAP,
MTREX, MTX1, MVD, MVK, MYBBP1A, MYOF, NAA15, NAA25, NAA50, NAB2, NABP2, NACA, NAF1, NAMPT, NAP1L1, NAT10, NCAPD2, NCBP2AS2, NCDN, NCLN, NCOA3, NDFIP1, NEMF, NEMP1, NFKB2,
NFU1, NGDN, NIFK, NIP7, NKRF, NLN, NMD3, NME1, NME1-NME2, NME2, NME2P1, NOAZFP, NOB1, NOC2L, NOC3L, NOC4L, NOL10, NOL11, NOL6, NOL7, NOL8, NOLC1, NOM1, NOP14, NOP16,
NOP2, NOP53, NOP9, NPM1, NPM3, NRDC, NSA2, NSD2, NSDHL, NUDC, NUDT9, NUFIP2, NUP153, NUP188, NVL, OAT, OGFOD1, ORMDL1, OXA1L, P4HA1, P4HB, PABPC1, PABPC3, PABPC4, PAF1,
PAICS, PAK1IP1, PALM2AKAP2, PAM16, PANK3, PARL, PARN, PATL1, PAXIP1, PC, PCLAF, PCNA, PDCD11, PDCD2, PDCD2L, PDIA6, PDXDC1, PDXDC2P, PELO, PES1, PFAS, PFKFB3, PFKM, PFKP, PGAM5,
PGRMC1, PHGDH, PI4K2A, PINX1, PIP5K1A, PLS1, PMPCB, PNO1, PNPT1, POFUT1, POLA1, POLA2, POLD1, POLD2, POLD3, POLDIP2, POLR1A, POLR1B, POLR1C, POLR1E, POLR1F, POLR1G, POLR2H, POMP, POP1,
PPAN, PPAN-P2RY11, PPIF, PPP1CC, PPP1R10, PPP2R1B, PRDX4, PREPL, PRIM1, PRIM2, PRMT1, PRMT3, PRORP, PRRC2C, PSAP, PSAT1, PSMB5, PSMB6, PSMB7, PSME3, PTCD3, PTGES3L-AARSD1, PTRH1, PTRH2, PUM3,
PUS7, PVR, PWP1, PWP2, PYCR1, PYCR2, QPCTL, QSOX2, QTRT2, RAB27A, RABGGTB, RAD18, RALBP1, RANBP6, RANBP9, RANGAP1, RARS1, RB1, RBBP6, RBIS, RBM19, RBM28, RBM34, RBPJ, RCL1,
RCN1, RDH11, RDX, RECQL5, REL, REXO4, RFC4, RFTN1, RHOT2, RIF1, RIOK1, RIOK2, RIOX2, RMDN3, RMI2, ROMO1, RPAP3, RPF1, RPF2, RPL13, RPL13A, RPL15, RPL18, RPL19, RPL22L1,
RPL26, RPL26L1, RPL27, RPL28, RPL29, RPL3, RPL34, RPL35A, RPL36A, RPL37A, RPL37AP8, RPL6, RPL7, RPL7L1, RPL8, RPL9, RPP25L, RPP30, RPS16, RPS19BP1, RPS23, RPS25, RPS27, RPS6, RPS9,
RRM1, RRM2, RRP1, RRP12, RRP15, RRP1B, RRP36, RRP7A, RRP7BP, RRP9, RRS1, RSL1D1, RSL24D1, RUNX3, SAMSN1, SCAMP3, SCO2, SCRIB, SDAD1, SEC11C, SEC23B, SEC24D, SEC61B, SEC63, SEL1L,
SELENOI, SEMA7A, SENP3, SEPTIN4, SERBP1, SERINC1, SERPINB2, SERPINH1, SFXN4, SGPL1, SH2D2A, SHKBP1, SHMT2, SIRT1, SIRT6, SLAIN1, SLAMF1, SLBP, SLC16A1, SLC1A5, SLC25A10, SLC25A19, SLC25A32, SLC27A4, SLC29A1,
SLC2A1, SLC30A5, SLC35B2, SLC38A1, SLC38A5, SLC3A2, SLC4A7, SLC7A5, SLIRP, SLX9, SMARCA5, SMARCAD1, SMC2, SMC4, SMG9, SMIM12, SMN1, SMN2, SND1, SOAT1, SPART, SPOUT1, SPTLC1, SQSTM1, SRCAP,
SRFBP1, SRM, SRPK1, SRPRA, SRPRB, SSNA1, STAU1, STOML2, STUB1, STX12, SUZ12, SYAP1, SYNGR2, SYVN1, TACC1, TANGO6, TAP1, TARS1, TBL2, TBL3, TCAF2, TCAF2C, TCF25, TDP2, TELO2,
TENT4B, TFB1M, TFB2M, TFDP1, TFDP3, TFRC, TGFB1, TGS1, THADA, TIMM17A, TIMM21, TIMM44, TIMM50, TIMM8B, TIMMDC1, TK1, TM9SF2, TMED3, TMEM126B, TMEM128, TMEM165, TMEM167A, TMEM214, TMEM33, TMEM70,
TMEM97, TMUB1, TMX2, TNF, TNFAIP3, TNFAIP8, TNFSF14, TNPO3, TOE1, TOMM20, TOMM22, TOMM34, TOMM40, TOMM6, TOMM7, TOP1, TOP3A, TOPBP1, TOR1AIP2, TOR1B, TP53I11, TPT1, TPT1P8, TPTEP2-CSNK1E, TRABD,
TRAF1, TRAP1, TRIP6, TRMT1, TRMT10C, TRMT11, TRMT112, TRMT5, TSFM, TSLIG3A, TSR1, TSR3, TTC27, TTC4, TTF2, TTI1, TTI2, TUBA1C, TXLNA, TXLNG, TXNDC5, TYMS, UBAP2, UBAP2L, UBE2S,
UBE2T, UBE4A, UBIAD1, UBR5, UBXN4, UGDH, UHRF1, UPF1, URB1, URB2, USP36, UTP11, UTP14A, UTP14C, UTP18, UTP20, UTP25, UTP3, UTP4, UTP6, VDR, VMA12, VMP1, WARS1, WDHD1,
WDR12, WDR3, WDR36, WDR4, WDR43, WDR46, WDR55, WDR6, WDR74, WDR75, XPO5, XTBD1, YARS2, YBX1, YBX3, YIF1A, YIPF3, YJU2, YME1L1, YRDC, YTHDF2, YTHDF3, ZBTB21, ZC3H8, ZCCHC3,
ZCCHC9, ZDHHC13, ZFAND5, ZFP36L1, ZFR, ZMPSTE24, ZNF326, ZNF593, ZNF598, ZNHIT2, ZNHIT3, ZNHIT6, ZNRD2, ZPR1, ZW10
